Organism: Homo sapiens
Source: Enrichr library Pfam Domains 2019
Set type: genes whose proteins contain a domain or belong to a family
Resource: https://pfam.xfam.org/

Genes (14):
AKAP1, TDRD1, TDRD6, TDRD3, TDRD7, RNF17, STK31, TDRD5, TDRKH, TDRD12, TDRD15, TDRD10, TDRD9, SND1

Set: TUDOR
